# hsa-miR-4714-3p

Organism: Homo sapiens
Source: Harmonizome dataset TargetScan Predicted Conserved microRNA Targets
Set type: microRNA
Association: target gene-microRNA associations predicted using conserved miRNA seed sequences
Measurement: association by computational motif search

Genes (112):
KCNQ3, CPSF7, ARMCX6, SYNCRIP, SLC35G1, CANX, SRRM1, CTCF, DENND4C, ZFP91, KLHL24, DCUN1D3, SLC41A2, RNF125, RERG, VCP, F2R, NOVA1, SERTAD2, NR4A2, PURB, NEFL, MSX1, TNPO1, KPNA4,
JADE1, PAK5, TENM3, CCNL2, SCAF8, LCORL, TSC22D1, LARP4B, BIVM, ZC3H7A, PRDX6, TDRD1, DNAL1, POFUT3, FRMD4A, ZC3H13, PTPN9, RAP1GAP2, DENND11, LRCH2, SLC2A4RG, LGALSL, PALM2AKAP2, CCSAP, CTNNA2,
EXT1, KANSL1, CCDC6, HYCC1, IGDCC4, WASF3, ZRANB2, SORL1, OTUD7B, RAB11FIP3, SOX9, PCM1, POLR2D, NASP, EGR2, NDC1, GK, EOMES, INTS6, H3-3B, E2F2, CEP97, IQSEC1, YY1, MN1,
GOLGA1, RGS7BP, FLRT2, ZFHX4, NAB1, NRBP2, GPR158, CREBZF, IDH3B, PPM1A, KATNAL1, ZKSCAN2, TRIM13, OSMR, QTMAN, IPPK, ONECUT2, UBE2G1, ARHGAP5, HNRNPU, NUFIP2, ST8SIA1, RIMKLB, SCN1A, SCAI,
ATRNL1, HNRNPA3, BCL11A, SLC38A12, BCAT1, SAP30L, LSM8, DSEL, GDA, SP1, GATAD2B, NPTX1

Link: http://www.targetscan.org/cgi-bin/targetscan/vert_70/targetscan.cgi?mirg=hsa-miR-4714-3p
